# abnormal paraxial mesoderm morphology

Organism: Mus musculus
Source: Mouse Genome Informatics, Mammalian Phenotype annotations of single-gene genotypes

any structural anomaly of the mesoderm located bilaterally adjacent to the notochord and neural tube; on segmentation, paraxial mesoderm forms the paired somites

Genes whose perturbation gives this phenotype (20):
- Adam10 (a disintegrin and metallopeptidase domain 10): Adam10<tm1Psa>/Adam10<tm1Psa> PMID:12354787
- am (amputated): am/am PMID:670324; am/am PMID:670860
- Dact1 (dishevelled-binding antagonist of beta-catenin 1): Dact1<tm1.1Bnrc>/Dact1<tm1.1Bnrc> PMID:19701191
- Dll1 (delta like canonical Notch ligand 1): Dll1<tm1Gos>/Dll1<tm1Gos> PMID:9109488
- Foxa2 (forkhead box A2): Foxa2<tm1Dnl>/Foxa2<tm1Dnl> PMID:8069910
- G6pdx (glucose-6-phosphate dehydrogenase X-linked): G6pdx<tm1Luz>/G6pdx<+> PMID:12169625
- Gt(ROSA)26Sor (gene trap ROSA 26, Philippe Soriano): Gt(ROSA)26Sor<tm3(tetO-EGFP,-RNAi:T)Bgh>/Gt(ROSA)26Sor PMID:22995555
- Hira (histone cell cycle regulator): Hira<tm1Pjs>/Hira<tm1Pjs> PMID:11884616
- Kat2a (K(lysine) acetyltransferase 2A): Kat2a<tm1Roth>/Kat2a<tm1Roth> PMID:11017084
- Kmt2a (lysine (K)-specific methyltransferase 2A): Kmt2a<tm1Clgr>/Kmt2a<+> PMID:16981007
- Lrp6 (low density lipoprotein receptor-related protein 6): Lrp6<rs>/Lrp6<rs> PMID:15469977
- Mesp1 (mesoderm posterior 1): Mesp1<tm3Ysa>/Mesp1<tm3Ysa> PMID:10393122
- Mesp2 (mesoderm posterior 2): Mesp2<tm1Ysa>/Mesp2<tm1Ysa> PMID:9242490
- Mib1 (MIB E3 ubiquitin protein ligase 1): Mib1<tm1Kong>/Mib1<tm1Kong> PMID:16000382
- Nckap1 (NCK-associated protein 1): Nckap1<khlo>/Nckap1<khlo> PMID:16831833
- Ski (ski proto-oncogene): Ski<tm1Cco>/Ski<tm1Cco> PMID:9284043
- Supt20 (SPT20 SAGA complex component): Supt20<Gt(RRK304)Byg>/Supt20<Gt(RRK304)Byg> PMID:16751104
- Tbx6 (T-box 6): Tbx6<tm1Pa>/Tbx6<tm1Pa> PMID:9490412; Tbx6<dd1>/Tbx6<dd1> PMID:15755804
- Tcf15 (transcription factor 15): Tcf15<tm1Eno>/Tcf15<tm1Eno> PMID:8955271
- Zfp568 (zinc finger protein 568): Zfp568<chato>/Zfp568<chato> PMID:18701545

Further genes annotated to more specific terms (16):
Mecom, Wnt5a, Msgn1, Mixl1, Drap1, Dll3, Epb41l5, Rtel1, Exoc4, Ddx11, Poglut1, Itga5, Pdpk1, Fgfr1, Nup133, Prkar1a

Identifier: MP:0008029
Synonyms: abnormal paraxial mesenchyme morphology; abnormal somitic mesoderm
Parent terms: is a abnormal mesenchyme morphology; is a abnormal mesoderm morphology
Child terms with annotated genes: abnormal presomitic mesoderm morphology (5); decreased paraxial mesoderm size (10); absent paraxial mesoderm (7); abnormal head paraxial mesoderm morphology (1)
